Organism: Homo sapiens
Source: ChEA3 tissue library, fibroblast
Content: genes co-expressed with the factor in samples of this tissue

Co-expressed genes (300):
CECR2, TRIM71, SALL4, SALL2, MYCN, CCDC88C, CXADR, BEND4, N4BP3, IGF2BP1, CD24, CBX2, SEPHS1, PHC1, AIF1L, LIN28B, JARID2, F11R, VRTN, CRIPTO, FAM169A, CAMKV, ZFP42, SINHCAF, AP1M2,
ESRP1, TC2N, KDF1, USP44, TUBB2B, TMEM125, RIMS4, PIM2, TUNAR, L1TD1, PRKCQ, FGFR2, VASH2, DNMT3B, KIF21B, GRID2, AASS, CGNL1, BNIP3P9, RCOR2, GLDC, DENND1C, GABRB3, CRIP3, SEMA6A,
MAL2, P2RY1, RCC2, ADD2, CACNA1B, STK26, COBL, SORL1, IQGAP2, SNRPN, TENT5B, CBLC, GPRIN2, TAFA4, KCNK5, TRIM24, FHIP1A, MAP7, PDZD4, SYT6, EPHA1, MDN1, PLA2G3, ZSCAN10, ADGRV1,
PNMA3, ACVR2B, PALD1, IL17RD, GCNT2, TERF1, TET1, KLHDC7A, LCK, NMRK2, NKAIN1, CNMD, TTC9, YBX2, PRSS45P, LRRN1, JPH1, VWDE, KCNQ2, TMEM151B, HOOK1, RP5-862P8.2, KLKB1, RBM47, CLDN6,
POLR3G, RAB11FIP4, JADE1, NLN, PROKR1, IGSF21, AFDN, ARID3B, ZIC3, UNC13A, ZIC2, SLC7A3, GALNT17, PPP1R16B, TDRP, SPINT1, CHST4, NKX1-2, KIF26A, SCG3, PROM1, NBEAL2, WNK2, EPCAM, RIMS3,
ENTREP1, PHF21B, PLEKHG4B, ARFGEF3, IGF2BP3, STRBP, LRATD2, IGSF9B, KCNG3, PCDH1, SPTBN2, PRDM14, CDH3, HTR7, NLGN4X, RP11-255H23.2, USP9X, WNK3, KLHL23, CARD11, WSCD1, UGT3A2, CHD7, CBS, CGN,
FZD3, FGFR4, IGDCC3, DUSP16, PSIP1, SOX13, KDR, CDH1, GRIK5, VANGL2, FGFBP3, ZNF732, APELA, CLDN7, PODXL, FNBP1L, PRSS8, MBTD1, KDM1A, FHDC1, SLC16A1, RESF1, FGF19, TJP3, HSP90AB1,
CRMP1, AQP4, ZNF525, CALB1, UGP2, TNFRSF8, EPB41L4B, PTPRZ1, PDE7A, ZNF204P, KDM6A, LHFPL4, LARGE2, HMGB3, KIRREL2, LSR, ALPL, FRAT2, C13orf42, LLGL2, ANO9, RP11-554D14.2, CELSR3, CUX2, JPH3,
GRB7, HMGCR, DCAF12L1, PRSS50, ARHGAP4, CORO2A, GRK3, SET, ZDHHC22, DSG2, CRABP1, NECTIN1, ACTN3, RNF44, PREX2, CACNG5, NALF2, CNTNAP2, PTPN6, SBK1, SEMA4D, EPB41, DCP2, NUDT10, PAIP2B,
ADRA2B, JMJD1C, MEX3A, NANOG, GPC4, GLS2, ZNF423, TEX15, ZNF678, MAT1A, NASP, RPS6KA1, PPM1H, ARHGAP45, HCN4, POU2F1, SMARCC1, PRKX, SMPDL3B, CDK18, PROKR2, PAK1, CRYBG2, COL26A1, XKR7,
HSD11B2, NR6A1, ANKRD18CP, TAF4B, GAL3ST3, MFSD6L, IGLON5, TCF15, OTX2, USP28, GRIP1, NLRP2, LIG3, HTR2C, EPHX3, FOXD3, PAWR, PLCH1, FRAS1, CDC42BPG, CCNB1IP1, PCDHA11, TRIM28, COL9A3, LRBA,
ESRP2, CACNA2D2, RASL11B, MAP3K9, DSC2, ARHGEF16, MYO5C, CYYR1, ADCY2, PLP1, CARMIL2, SALL3, ST6GAL1, LRRC61, PHLPP1, RAB17, FBN3, PDE9A, ZNF398, PCSK9, PALM3, NUP205, LPCAT1, ERBB2, N4BP2

Transcription factor: LIN28A (lin-28 RNA binding posttranscriptional regulator A)
